Set: PMC7827494 F2
Species: Homo sapiens
Database: Enrichr library PFOCR Pathways 2023
Study: PMC7827494
Set type: genes read from a pathway figure of a published paper
Resource: https://pfocr.wikipathways.org/

Genes (14):
- HEY2 (hes related family bHLH transcription factor with YRPW motif 2)
- HEY1 (hes related family bHLH transcription factor with YRPW motif 1)
- SMAD4 (SMAD family member 4)
- GLI1 (GLI family zinc finger 1)
- LRP5 (LDL receptor related protein 5)
- HES1 (hes family bHLH transcription factor 1)
- LRP6 (LDL receptor related protein 6)
- CDH2 (cadherin 2)
- SMO (smoothened, frizzled class receptor)
- SHH (sonic hedgehog signaling molecule)
- MAK (male germ cell associated kinase)
- CDH1 (cadherin 1)
- HIF1A (hypoxia inducible factor 1 subunit alpha)
- ECD (ecdysoneless cell cycle regulator)
